# trichodontoosseous syndrome

Organism: Danio rerio
Source: Alliance of Genome Resources disease annotations
Evidence codes: IEA electronic annotation

A syndrome characterized by curly kinky hair at birth, enamel hypoplasia, taurodontism, thickening of cortical bones and variable expression of craniofacial morphology that has material basis in heterozygous mutation in the DLX3 gene on chromosome 17q21.33.

Associated genes (1):
- dlx3b (distal-less homeobox 3b): implicated via orthology, IEA based on DLX3 (Hsa)

Identifier: DOID:0111565
Synonyms: TDO; TDO syndrome; tricho-dento-osseous syndrome
Parent terms: is a autosomal dominant disease; is a syndrome; is a hair disease; is a dental enamel hypoplasia; is a Craniofacial Abnormalities
